Organism: Sus scrofa
Source: Gene Ontology annotations
Aspect: biological process
Evidence codes: IBA biological aspect of ancestor; IEA electronic annotation; ISS sequence or structural similarity

Genes annotated directly (3):
- CAMK2G (calcium/calmodulin dependent protein kinase II gamma): involved in, IBA; IEA
- KIF26A (kinesin family member 26A): involved in, IBA; IEA
- RHOA (ras homolog family member A): involved in, ISS

Genes annotated directly: involved in, IEA (12):
- ARF6 (ADP ribosylation factor 6)
- BRSK1 (BR serine/threonine kinase 1)
- CCDC88A (coiled-coil domain containing 88A)
- CTNNA2 (catenin alpha 2)
- DISC1 (DISC1 scaffold protein)
- FRMD7 (FERM domain containing 7)
- MARK1 (microtubule affinity regulating kinase 1)
- NTNG2 (netrin G2)
- PSEN1 (presenilin 1)
- SFRP1 (secreted frizzled related protein 1)
- SFRP2 (secreted frizzled related protein 2)
- ZNF804A (zinc finger protein 804A)

Genes annotated directly: involved in, IBA (5):
- ACAP3 (ArfGAP with coiled-coil, ankyrin repeat and PH domains 3)
- TBR1 (T-box brain transcription factor 1)
- ZNF365 (zinc finger protein 365)
- CAMK1D (calcium/calmodulin dependent protein kinase ID)
- GSK3A (glycogen synthase kinase 3 alpha)

Further genes annotated to more specific terms (156):
RETREG3, HECW2, EFNA5, ZFYVE27, ARHGAP44, MT3, ARHGAP35, NEDD4L, NTRK2, ARHGAP33, MDK, ISLR2, RTN4R, ALKAL2, KANK1, PPFIA2, SEMA3G, DRAXIN, WNT5A, GORASP1, PLXNB3, EPHA4, CUX2, RAPGEF1, BCL11A,
CBFA2T2, CDC50A, INPP5F, PTK6, STK24, ATOH7, DPYSL5, DIP2B, PLA2G3, RAP2A, NEDD4, ABL2, LRRK2, BMP7, TNN, KIF21A, RAPGEF2, TSKU, NEU4, ATP1B2, FIGNL2, LZTS3, CNTF, EPHA7, NRP1,
PTN, EFNB2, LZTS1, ALKAL1, ISLR, CAPRIN2, EPHB3, STYXL1, DAB2IP, CHODL, SEZ6, SPOCK1, SLIT2, SARM1, CDK5R1, CLNS1A, NOVA2, PTK7, ANKRD27, PLXNB1, LRP4, PAFAH1B1, NTRK1, ULK2, SEMA7A,
SLITRK1, TWF2, NDNF, RAB17, VEGFA, CUL7, KIF13B, ROBO1, MAP6, CAPRIN1, SCARF1, MYLIP, KIAA0319, CIB1, KREMEN1, APOE, CAMSAP2, GAK, TOX, NLGN1, RTN4, POU4F2, JUP, EP300, TNIK,
GFI1, CDKL3, SRCIN1, PLXNA3, PACSIN1, RUFY3, HECW1, PRKCI, AVIL, FUT9, ULK1, LRRC4C, PLXND1, ZNF296, DGKG, TIAM2, SNAPIN, TIAM1, KCTD12, NTN1, PAK2, ADGRB3, SEMA3A, DSCAM, MAG,
ACP4, CSMD3, RET, MAP2, SETX, PLXNC1, ARHGAP32, PLXNB2, CDH2, RAB21, GOLGA4, RTN4RL2, SS18L1, PTK2B, STMN2, MAP3K13, FES, MARK2, WNT3A, SEMA4D, GPRASP3, SHOX2, EFNA1, RAP2B, VIM,
LOC100511379, EFHC2, OBSL1, TANC2, FBXW8, METRN

GO term: regulation of neuron projection development
Any process that modulates the rate, frequency or extent of neuron projection development. Neuron projection development is the process whose specific outcome is the progression of a neuron projection over time, from its formation to the mature structure. A neuron projection is any process extending from a neural cell, such as axons or dendrites (collectively called neurites).
Identifier: GO:0010975
Parent terms: is a regulation of plasma membrane bounded cell projection organization
Regulates: regulates neuron projection development
Child terms with annotated genes: positive regulation of neuron projection development (48); negative regulation of neuron projection development (41); regulation of axonogenesis (53); regulation of dendrite development (44); regulation of dendritic spine morphogenesis (17); regulation of neuron projection regeneration (9); regulation of axon guidance (5)
